microRNA set: NONMMUG036481
Species: Mus musculus
Database: miEAA, NPInter mature

microRNAs (1):
mmu-miR-323-3p
